Transcription factor: ZNF517 (zinc finger protein 517)
Species: Homo sapiens
Database: ChEA3 tissue library, muscle
Content: genes co-expressed with the factor in samples of this tissue

Co-expressed genes (300):
ZER1, ZNF358, TBC1D17, MIB2, SPSB3, THRA, PCIF1, ZNF865, PLCD3, MVB12B, FBXW4, FASTK, TMEM94, POLL, STK11, SIRT3, TMEM8B, ZNF853, D2HGDH, CBX7, NLRX1, CUEDC1, FRS3, MOB2, RXRA,
VPS4A, MAP2K7, WDTC1, KCTD2, HEXD, DENND4B, ATP5F1D, RGL2, DNAJB2, FOXO4, ZNF784, PIP4K2B, MAF1, USF2, TLE2, NATD1, TEF, FAAH, RSAD1, PROB1, ULK1, HDAC11, NPEPL1, SHARPIN, REPIN1,
CTDNEP1, METTL25B, PLEKHM2, MLLT6, ASB16, CPTP, TOLLIP, CRAT, DVL1, TLE5, FXYD1, DYRK1B, MED25, ALDH4A1, RNF10, TMEM201, CTBP1, ZNF524, MPND, PDK2, ZNF672, FBRSL1, CLUH, ZFTRAF1, EEFSEC,
SH2B1, USP19, LRRC20, NTF4, LRRC47, PEX5, PACS2, MAP3K10, SLC2A4RG, PLPP7, IRF2BP1, DECR2, PTP4A3, IQSEC1, SBK1, ILRUN, ZNRF1, WDR13, TAF6L, ASB10, VEGFB, LRRC14B, TAB1, ACADS, MN1,
TADA2B, EEF1A2, HSF1, KEAP1, DEXI, CELSR2, ARHGEF10L, EXOC3, EVI5L, ORAI1, RAB40C, MAU2, AKT2, RGMA, ATG4D, MRPL38, MAP2K2, CCDC106, PDE4A, NDUFV1, ARAF, TFEB, PPP1R1A, MEF2D, RMND5B,
ZNF579, NFIX, SDR39U1, RNPEPL1, ATG9A, GAMT, SPATA2, ATG2A, CHRNA10, PRPF40B, NXN, CARM1, CD99L2, SLC48A1, ART1, FO538757.1, DYNLL2, RBM38, FBXW5, GTPBP6, CERS1, TMEM143, RXRB, PHF2, DMTN,
TSNARE1, CNKSR1, PRX, SEMA6C, FOXJ2, TRAPPC9, DNAJC4, UCKL1, PWWP2B, NAXD, DUSP26, NUDCD3, SEMA4D, CACNG6, TOM1, PLEKHH3, SLC41A3, SYPL2, KLHL38, TESK1, NEURL1, DAB2IP, RANBP10, UCK1, CCDC97,
SYNPO, ZNF710, MED24, SLC24A3, KCNJ12, FHOD1, PRKACA, VWA7, IPO13, DGAT1, ECI1, SP2, RCSD1, POU6F1, GDF1, MTARC2, SDHA, ECH1, KBTBD13, MDH2, ZHX2, NOL3, PPP1R3F, CHCHD10, ALKBH7,
FAM89B, SLC29A2, STBD1, SPEG, CYP27A1, FAM50B, ACO2, COX6A2, LDHD, TMEM52, GRK2, PTGES2, ALKBH5, INTS11, HIF1AN, STIM1, CACNG1, PLA2G4F, SLC6A8, MAPK12, KLHL22, NR1H2, ZBTB47, PRICKLE3, TCEA3,
AGPAT3, DCAF11, ZNF76, MAMSTR, WNK2, CDK11B, UBAC1, BAG1, SYNGR2, SLC16A5, PANK4, CIAO3, MARCHF2, RILP, HSPB6, PPM1J, QDPR, KCNA7, CNPPD1, AP3S2, KCNJ11, CAMK2B, ATP2B2, FHL3, POLRMT,
MIEF2, FITM1, MACROD1, SCN1B, TAFAZZIN, WDR62, CHMP6, ACADVL, LSM14B, GSTM4, RASD2, ST3GAL3, KLHDC3, THAP7, EPN1, FUZ, TNNC2, C6orf136, AURKAIP1, ACTR1B, RNF31, KLC4, LBX1, CCDC69, UBL7,
JPH2, ANO8, SLC25A11, SLC35A4, DNPEP, PPP1R16A, RTN2, SLC33A2, THEM6, GPT2, TCAP, DHPS, LRRC56, SLC27A1, FBXO31, SLC25A42, ADSS1, UBXN1, TECR, NKAIN1, IDH2, LMO1, WASHC1, ACHE, PTPA
